OSBPL5 (Homo sapiens): relations recorded in curated interaction databases

OSBPL5 interacts with ABL1 (IntAct) [PMID 17474147]; APP (BioGRID) [PMID 21832049]; CDC23 (IntAct/BioGRID) [PMID 26496610]; CLTCL1 (BioGRID) [PMID 33961781]; ESR2 (BioGRID) [PMID 29509190]; FTL (BioGRID) [PMID 33961781]; HGS (BioGRID) [PMID 19019082]; HNRNPL (BioGRID) [PMID 28611215]; INSRR (BioGRID) [PMID 33961781]; IPO8 (IntAct/BioGRID) [PMID 26496610]; KIF14 (BioGRID) [PMID 31586073]; KIFC3 (IntAct/BioGRID) [PMID 26496610]; KLC4 (IntAct/BioGRID) [PMID 26496610]; KLHL23 (IntAct/BioGRID) [PMID 28514442, 33961781]; LHFPL1 (BioGRID) [PMID 33961781]; LIMK1 (IntAct/BioGRID) [PMID 26496610]; LRIF1 (IntAct/BioGRID) [PMID 26496610]; MAGEA1 (IntAct/BioGRID) [PMID 26496610]; MKI67 (IntAct/BioGRID) [PMID 26949251]; NAGLU (IntAct/BioGRID) [PMID 28514442, 33961781]; NPC1 (BioGRID) [PMID 21220512]; NRP1 (BioGRID) [PMID 34709727]; OR1M1 (BioGRID) [PMID 33961781]; OSBPL8 (IntAct/DIP/BioGRID) [PMID 26206935, 28514442, 33961781]; P2RY1 (BioGRID) [PMID 33961781].
OSBPL5 interacts with PDE2A (BioGRID) [PMID 33087821]; PIGH (BioGRID) [PMID 33961781]; PLD1 (IntAct/BioGRID) [PMID 28514442, 33961781]; PRR11 (IntAct/BioGRID) [PMID 28514442, 33961781]; RIOK3 (IntAct/BioGRID) [PMID 26496610]; SEC62 (BioGRID) [PMID 32788342]; SNAP25 (BioGRID) [PMID 32734583]; TMEM9B (BioGRID) [PMID 33961781]; TOP3B (BioGRID) [PMID 35748872]; UBC (IntAct) [PMID 26496610]; VIPR1 (BioGRID) [PMID 33961781]; VIPR2 (BioGRID) [PMID 33961781]; WIPI1 (BioGRID) [PMID 33499712]; YWHAH (IntAct/BioGRID) [PMID 26496610]; ZNF281 (IntAct/BioGRID) [PMID 26496610]; ZNRD2 (BioGRID) [PMID 33961781].